Organism: Homo sapiens
Source: DISEASES (Jensen lab), knowledge channel; confidence from 1 to 5

Genes annotated directly (1):
- TFAP2A (transcription factor AP-2 alpha): confidence 5, MedlinePlus

Term: branchiooculofacial syndrome
A syndrome that is characterized by low birth weight and growth retardation, bilateral branchial clefts.
Identifier: DOID:0050691
Synonyms: BOFS; BOF syndrome; branchial clefts with characteristic facies, growth retardation, imperforate nasolacrimal duct, and premature aging; branchio oculo facial syndrome; hemangiomatous branchial clefts lip pseudocleft syndrome; lip pseudocleft hemangiomatous branchial cyst syndrome
Parent terms: is a autosomal dominant disease; is a syndrome; is a Multiple Abnormalities
